Organism: Danio rerio
Source: Alliance of Genome Resources disease annotations
Evidence codes: IEA electronic annotation

Associated genes (1):
- prkg2 (protein kinase cGMP-dependent 2): implicated via orthology, IEA based on PRKG2 (Hsa)

Disease: acromesomelic dysplasia 4
An acromesomelic dysplasia that is characterized by disproportionate short stature due to mesomelic shortening of the limbs and that has material basis in homozygous mutation in the PRKG2 gene on chromosome 4q21.
Identifier: DOID:0081238
Synonyms: AMD4
Parent terms: is a autosomal recessive disease; is a acromesomelic dysplasia
